Curated Gene Ontology annotations of one organism
Evidence codes: IDA direct assay; IMP mutant phenotype

cytolysis (biological process, GO:0019835)
- W0TVU0 (N-acetylmuramoyl-L-alanine amidase): involved in, IMP PMID:29495305

entry receptor-mediated virion attachment to host cell (biological process, GO:0098670)
- W0TUZ2 (CBM-cenC domain-containing protein): involved in, IMP PMID:27422842

virus tail, fiber (cellular component, GO:0098024)
- W0TUZ2: part of, IDA PMID:27422842

Organism: Staphylococcus phage phiSA12
